# regulation of dopamine secretion

Organism: Macaca mulatta
Source: Gene Ontology annotations
Aspect: biological process
Evidence codes: IEA electronic annotation

Any process that modulates the frequency, rate or extent of the regulated release of dopamine.

Genes annotated directly: involved in, IEA (4):
DRD3, KCNA2, SNCA, SYT1

Further genes annotated to more specific terms (1):
SYT11

Identifier: GO:0014059
Parent terms: is a regulation of catecholamine secretion
Regulates: regulates dopamine secretion
Child terms with annotated genes: negative regulation of dopamine secretion (1)
